Compound: XL-228
Species: Homo sapiens
Database: DGIdb

Targets (12):
- ABL1 (ABL proto-oncogene 1, non-receptor tyrosine kinase): inhibitor; ChEMBL
- BLK (BLK proto-oncogene, Src family tyrosine kinase): inhibitor; ChEMBL
- FGR (FGR proto-oncogene, Src family tyrosine kinase): inhibitor; ChEMBL
- FRK (fyn related Src family tyrosine kinase): inhibitor; ChEMBL
- FYN (FYN proto-oncogene, Src family tyrosine kinase): inhibitor; ChEMBL
- HCK (HCK proto-oncogene, Src family tyrosine kinase): inhibitor; ChEMBL
- IGF1R (insulin like growth factor 1 receptor): inhibitor; ChEMBL
- LCK (LCK proto-oncogene, Src family tyrosine kinase): inhibitor; ChEMBL
- LYN (LYN proto-oncogene, Src family tyrosine kinase): inhibitor; ChEMBL
- SRC (SRC proto-oncogene, non-receptor tyrosine kinase): inhibitor; ChEMBL
- SRMS (src-related kinase lacking C-terminal regulatory tyrosine and N-terminal myristylation sites): inhibitor; ChEMBL
- YES1 (YES proto-oncogene 1, Src family tyrosine kinase): inhibitor; ChEMBL
